Organism: Mus musculus
Source: miEAA, GO Annotations indirect mature

microRNAs (91):
mmu-let-7b-5p mmu-miR-106a-5p mmu-miR-106b-5p mmu-miR-10a-5p mmu-miR-10b-5p mmu-miR-1195 mmu-miR-1199-5p mmu-miR-124-3p mmu-miR-1264-3p mmu-miR-129-5p mmu-miR-149-5p mmu-miR-15a-5p mmu-miR-17-5p mmu-miR-181a-5p mmu-miR-185-5p mmu-miR-1896 mmu-miR-1897-5p mmu-miR-1927 mmu-miR-1931 mmu-miR-1942 mmu-miR-1943-5p mmu-miR-1954 mmu-miR-1955-3p mmu-miR-19b-3p mmu-miR-20a-5p
mmu-miR-20b-5p mmu-miR-223-3p mmu-miR-24-3p mmu-miR-25-3p mmu-miR-26a-5p mmu-miR-290a-5p mmu-miR-292a-5p mmu-miR-297a-5p mmu-miR-301b-3p mmu-miR-3089-5p mmu-miR-3095-5p mmu-miR-30e-5p mmu-miR-3105-5p mmu-miR-3110-5p mmu-miR-323-3p mmu-miR-324-3p mmu-miR-329-3p mmu-miR-33-5p mmu-miR-339-5p mmu-miR-340-5p mmu-miR-3473a mmu-miR-34b-5p mmu-miR-362-3p mmu-miR-362-5p mmu-miR-376c-3p
mmu-miR-381-3p mmu-miR-383-5p mmu-miR-3969 mmu-miR-425-5p mmu-miR-466b-5p mmu-miR-466c-5p mmu-miR-466d-5p mmu-miR-466f-3p mmu-miR-466h-5p mmu-miR-466i-3p mmu-miR-466i-5p mmu-miR-466j mmu-miR-466k mmu-miR-466l-5p mmu-miR-466m-5p mmu-miR-466n-5p mmu-miR-466o-5p mmu-miR-466q mmu-miR-467f mmu-miR-488-3p mmu-miR-5101 mmu-miR-5123 mmu-miR-5125 mmu-miR-5126 mmu-miR-539-3p
mmu-miR-541-5p mmu-miR-590-3p mmu-miR-669b-5p mmu-miR-669c-3p mmu-miR-669f-3p mmu-miR-669g mmu-miR-669m-5p mmu-miR-679-3p mmu-miR-706 mmu-miR-741-3p mmu-miR-7b-5p mmu-miR-804 mmu-miR-873a-5p mmu-miR-882 mmu-miR-9-5p mmu-miR-93-5p

microRNA set: regulation of monoatomic ion transmembrane transport (GO:0034765)
